Organism: Homo sapiens
Source: Harmonizome dataset DISEASES Text-mining Gene-Disease Association Evidence Scores
Set type: disease
Association: gene-disease associations from automated text-mining of biomedical literature
Measurement: association by text-mining

Genes (35):
SAG, SYCN, MIRLET7E, TYR, CLIC1, WDFY2, RBP3, CD68, PMEL, DAND5, LTA, HLA-B, POMC, CCL19, HLA-DQA1, HLA-DQA2, HLA-DPB1, CXCL11, BBS2, B3GAT1, HLA-DRB4, HLA-C, HLA-DRB1, ABCA4, HLA-DRB5,
CCL22, CTLA4, MICA, DNTT, CCL17, CD163, HLA-A, KRT8, MLANA, CD276

Gene set: sympathetic ophthalmia
